Regulator: HSF4 (heat shock transcription factor 4)
Species: Homo sapiens
Database: RegNetwork

Targets (11):
- CRYGC (crystallin gamma C)
- DNASE2B (deoxyribonuclease 2 beta)
- DUSP26 (dual specificity phosphatase 26)
- HIF1A (hypoxia inducible factor 1 subunit alpha)
- HSF4 (heat shock transcription factor 4)
- MAPK1 (mitogen-activated protein kinase 1)
- MAPK14 (mitogen-activated protein kinase 14)
- MAPK3 (mitogen-activated protein kinase 3)
- MAPK8 (mitogen-activated protein kinase 8)
- RAD51 (RAD51 recombinase)
- SLC27A5 (solute carrier family 27 member 5)
